WEE1 (WEE1 G2 checkpoint kinase)
Homo sapiens, KEA3, The Kinase Library library

Content: substrates predicted from peptide-array kinase motifs

Predicted substrates (83):
- DAB2 (DAB adaptor protein 2)
- MAPRE1 (microtubule associated protein RP/EB family member 1)
- RPL36AL (ribosomal protein L36a like)
- PSMD11 (proteasome 26S subunit, non-ATPase 11)
- TRA2B (transformer 2 beta homolog)
- HPSE (heparanase)
- UGDH (UDP-glucose 6-dehydrogenase)
- INSR (insulin receptor)
- ERBB3 (erb-b2 receptor tyrosine kinase 3)
- SUV39H2 (SUV39H2 histone lysine methyltransferase)
- TAOK1 (TAO kinase 1)
- PTPN1 (protein tyrosine phosphatase non-receptor type 1)
- CSF2RB (colony stimulating factor 2 receptor subunit beta)
- RASA1 (RAS p21 protein activator 1)
- THRAP3 (thyroid hormone receptor associated protein 3)
- GIT1 (GIT ArfGAP 1)
- KCND3 (potassium voltage-gated channel subfamily D member 3)
- CSRP2 (cysteine and glycine rich protein 2)
- SEPTIN7 (septin 7)
- MISP (mitotic spindle positioning)
- TAOK2 (TAO kinase 2)
- CBARP (CACN subunit beta associated regulatory protein)
- BCLAF1 (BCL2 associated transcription factor 1)
- NDUFS6 (NADH:ubiquinone oxidoreductase subunit S6)
- LARP1 (La ribonucleoprotein 1, translational regulator)
- TRA2A (transformer 2 alpha homolog)
- CDK12 (cyclin dependent kinase 12)
- CDK17 (cyclin dependent kinase 17)
- IFNAR2 (interferon alpha and beta receptor subunit 2)
- HNRNPA2B1 (heterogeneous nuclear ribonucleoprotein A2/B1)
- FGF2 (fibroblast growth factor 2)
- ZNF225 (zinc finger protein 225)
- CSRP1 (cysteine and glycine rich protein 1)
- HNRNPA3 (heterogeneous nuclear ribonucleoprotein A3)
- TNS3 (tensin 3)
- YBX1 (Y-box binding protein 1)
- PHF6 (PHD finger protein 6)
- THEMIS (thymocyte selection associated)
- SMG8 (SMG8 nonsense mediated mRNA decay factor)
- ANXA4 (annexin A4)
- TYK2 (tyrosine kinase 2)
- AXL (AXL receptor tyrosine kinase)
- TNS1 (tensin 1)
- RBBP6 (RB binding protein 6, ubiquitin ligase)
- DDR2 (discoidin domain receptor tyrosine kinase 2)
- SLCO1B1 (solute carrier organic anion transporter family member 1B1)
- ZC3H4 (zinc finger CCCH-type containing 4)
- LRPPRC (leucine rich pentatricopeptide repeat containing)
- IGF1R (insulin like growth factor 1 receptor)
- LMBR1 (limb development membrane protein 1)
- ADAM15 (ADAM metallopeptidase domain 15)
- WWP2 (WW domain containing E3 ubiquitin protein ligase 2)
- IL22RA1 (interleukin 22 receptor subunit alpha 1)
- ZFPL1 (zinc finger protein like 1)
- TMEM132A (transmembrane protein 132A)
- CA3 (carbonic anhydrase 3)
- PINK1 (PTEN induced kinase 1)
- NTRK1 (neurotrophic receptor tyrosine kinase 1)
- FCGR2A (Fc gamma receptor IIa)
- SCAF1 (SR-related CTD associated factor 1)
- PLD2 (phospholipase D2)
- GTF2F2 (general transcription factor IIF subunit 2)
- JUP (junction plakoglobin)
- ADA (adenosine deaminase)
- TNNI3 (troponin I3, cardiac type)
- SPANXN2 (SPANX family member N2)
- TTN (titin)
- HOXA10 (homeobox A10)
- PPFIBP2 (PPFIB scaffold protein 2)
- FLNA (filamin A)
- BUD23 (BUD23 rRNA methyltransferase and ribosome maturation factor)
- MIS18BP1 (MIS18 binding protein 1)
- FBXO11 (F-box protein 11)
- SLC20A2 (solute carrier family 20 member 2)
- RAPH1 (Ras association (RalGDS/AF-6) and pleckstrin homology domains 1)
- JARID2 (jumonji and AT-rich interaction domain containing 2)
- ITGB2 (integrin subunit beta 2)
- NDUFB10 (NADH:ubiquinone oxidoreductase subunit B10)
- JAK2 (Janus kinase 2)
- ALK (ALK receptor tyrosine kinase)
- BCS1L (BCS1 ubiquinol-cytochrome c reductase complex chaperone)
- TAOK3 (TAO kinase 3)
- NPM1 (nucleophosmin 1)
